positive regulation of lysosomal protein catabolic process
Mus musculus, Gene Ontology annotations

Any process that activates or increases the frequency, rate or extent of lysosomal protein catabolic process.

Identifier: GO:1905167
Synonyms: positive regulation of cellular protein breakdown in lysosome; positive regulation of cellular protein catabolic process in lysosome; positive regulation of cellular protein catabolism in lysosome; positive regulation of cellular protein degradation in lysosome; positive regulation of lysosomal protein catabolism; positive regulation of lysosomal protein degradation
Parent terms: is a positive regulation of protein catabolic process in the vacuole; is a regulation of lysosomal protein catabolic process
Regulates: positively regulates lysosomal protein catabolic process
Aspect: biological process
Evidence codes: IDA direct assay; IEA electronic annotation; IMP mutant phenotype; ISO sequence orthology

Genes annotated directly (4):
- Ldlr (low density lipoprotein receptor): involved in, IDA (occurs in astrocyte; has input App; part of amyloid-beta clearance) PMID:22383525
- Lrp1 (low density lipoprotein receptor-related protein 1): involved in, ISO; IEA
- Laptm5 (lysosomal-associated protein transmembrane 5): involved in, IMP (has input Cd79a; has input UniProtKB:P01872) PMID:22949502
- Marchf2 (membrane associated ring-CH-type finger 2): involved in, ISO
